Organism: Mus musculus
Source: MSigDB 2026.2.Mm, GO biological process

Members (82):
Adamts1, Adipoq, Ager, Agt, Apln, Bmpr1a, Camk2d, Cav1, Cdkn1a, Cdkn1b, Cnn1, Ddit3, Ddr2, Ddx39b, Dnmt1, Drd4, Edn1, Efemp2, Enpp1, Ern1, Fgf2, Fgf9, Fgfr2, Foxj2, Frs2,
Gja1, Gna12, Gna13, Gnai2, Gnai3, Gper1, Grk2, Gstp1, Gstp2, Hmox1, Hpgd, Htr1b, Igf1, Igfbp5, Il10, Jak2, Jun, Kcnn4, Ldlrap1, Map3k5, Map3k7, Mdm2, Mef2c, Mef2d, Mfn2,
Mir504, Mmp2, Mmp9, Myocd, Nox1, Nqo2, Nr4a3, P2ry6, Pak1, Park7, Pdcd4, Pdgfb, Poldip2, Pparg, Ppargc1a, Prkg1, Prnp, Pten, Rgcc, Rgs5, Rhoa, S1pr2, Sod2, Spon2, Src,
Tafa5, Tert, Tgfb3, Timp3, Tnf, Tpm1, Xbp1

Gene set: GOBP_VASCULAR_ASSOCIATED_SMOOTH_MUSCLE_CELL_PROLIFERATION
vascular associated smooth muscle cell proliferation
Exact source: GO:1990874
